microRNA set: UGGGGAC
Species: Mus musculus
Database: miEAA, miRBase Seed family mature

microRNAs (1):
- mmu-miR-6989-5p
